Organism: Mus musculus
Source: Gene Ontology annotations
Aspect: biological process
Further genes annotated only to more specific terms: 452
Evidence codes: IBA biological aspect of ancestor; IDA direct assay; IEA electronic annotation; IGI genetic interaction; IMP mutant phenotype; ISO sequence orthology; ISS sequence or structural similarity; NAS non-traceable author statement

Genes annotated directly (41):
- Tada2a (transcriptional adaptor 2A): acts upstream of or within, IMP PMID:20562830
- Ttyh1 (tweety family member 1): acts upstream of or within, IMP (occurs in early embryonic cell (metazoa); occurs in mouse) PMID:20568244
- Wapl (WAPL cohesin release factor): acts upstream of or within, IGI with Espl1 PMID:23975099; IMP PMID:23975099 | involved in, IEA
- Cenph (centromere protein H): acts upstream of or within, ISO PMID:11500386
- Cenpt (centromere protein T): involved in, ISS; IBA; IEA; ISO
- Ppp2r2d (protein phosphatase 2, regulatory subunit B, delta): involved in, ISS
- Aurka (aurora kinase A): acts upstream of or within, IMP PMID:15793587; IMP PMID:22832491
- Ednra (endothelin receptor type A): involved in, IMP PMID:20929948
- Ensa (endosulfine alpha): involved in, ISS
- Cul3 (cullin 3): acts upstream of or within, IMP PMID:17339333 | involved in, IEA
- Birc5 (baculoviral IAP repeat-containing 5): involved in, NAS PMID:17956729
- Lipa (lipase A, lysosomal acid type): acts upstream of or within, IMP PMID:22383970; IMP PMID:24287405
- Cenpe (centromere protein E): involved in, IBA; ISO
- Aurkb (aurora kinase B): involved in, NAS PMID:17956729
- Sycp3 (synaptonemal complex protein 3): acts upstream of or within, IDA PMID:10809667
- Cit (citron): involved in, IDA PMID:11086988
- Ndp (Norrie disease (pseudoglioma) (human)): acts upstream of or within, IMP PMID:22394677
- Uba3 (ubiquitin-like modifier activating enzyme 3): acts upstream of or within, IMP PMID:11696557
- Rnf2 (ring finger protein 2): acts upstream of or within, IMP PMID:12589020
- Incenp (inner centromere protein): involved in, NAS PMID:17956729
- Ccno (cyclin O): involved in, IEA; ISO
- Cdc23: involved in, ISO
- Cdca8: involved in, NAS PMID:17956729
- Gem (GTP binding protein overexpressed in skeletal muscle): involved in, IEA; ISO
- Mastl (microtubule associated serine/threonine kinase-like): involved in, ISS
- Espl1 (extra spindle pole bodies 1, separase): acts upstream of or within, IGI with Wapl PMID:23975099
- Cenpw (centromere protein W): involved in, IEA; ISS; IBA; ISO
- Plk2 (polo like kinase 2): acts upstream of or within, IMP PMID:12972611
- Cenpf (centromere protein F): involved in, IBA; IEA; ISO
- Nek9 (NIMA (never in mitosis gene a)-related expressed kinase 9): involved in, ISS; IBA; IEA; ISO
- Cltc (clathrin heavy chain): involved in, IBA; ISO; IEA
- Rgs14 (regulator of G-protein signaling 14): acts upstream of or within, IMP PMID:15525537
- Fbxl7 (F-box and leucine-rich repeat protein 7): involved in, IMP PMID:22306998
- Ska1 (spindle and kinetochore associated complex subunit 1): involved in, ISS; IBA; IEA; ISO
- Zfp830 (zinc finger protein 830): acts upstream of or within, IMP (occurs in early embryonic cell (metazoa); occurs in embryo) PMID:15988037; IMP (occurs in early embryonic cell (metazoa); occurs in extraembryonic component) PMID:15988037; IMP (occurs in intestinal crypt stem cell; occurs in crypt of lieberkuhn) PMID:23213458
- Tada3 (transcriptional adaptor 3): acts upstream of or within, IMP PMID:20562830
- Cep250 (centrosomal protein 250): involved in, IEA; ISO
- Bap1 (Brca1 associated protein 1): involved in, IMP PMID:22878500
- Rps6 (ribosomal protein S6): acts upstream of or within, IMP PMID:17000767
- Azi2 (5-azacytidine induced gene 2): acts upstream of or within, IMP PMID:23610142
- Chfr (checkpoint with forkhead and ring finger domains): acts upstream of or within, IMP PMID:15793587

Genes annotated directly: involved in, IBA (39):
- Anapc10 (anaphase promoting complex subunit 10)
- Atm (ataxia telangiectasia mutated)
- Atr (ataxia telangiectasia and Rad3 related)
- Cdt1 (chromatin licensing and DNA replication factor 1)
- Haspin (histone H3 associated protein kinase)
- Mcph1 (microcephaly, primary autosomal recessive 1)
- Myb (Myb proto-oncogene, transcription factor)
- Mybl1 (Myb proto-oncogene like 1)
- Mybl2 (Myb proto-oncogene like 2)
- Nedd1 (neural precursor cell expressed, developmentally down-regulated gene 1)
- Ppp2ca (protein phosphatase 2 (formerly 2A), catalytic subunit, alpha isoform)
- Ppp2cb (protein phosphatase 2 (formerly 2A), catalytic subunit, beta isoform)
- Ptpn6 (protein tyrosine phosphatase, non-receptor type 6)
- Ska2 (spindle and kinetochore associated complex subunit 2)
- Ska3 (spindle and kinetochore associated complex subunit 3)
- Tuba1a (tubulin, alpha 1A)
- Tuba1b (tubulin, alpha 1B)
- Tuba1c (tubulin, alpha 1C)
- Tuba4a (tubulin, alpha 4A)
- Tuba8 (tubulin, alpha 8)
- Tubal3 (tubulin, alpha-like 3)
- Tubb1 (tubulin, beta 1 class VI)
- Tubb2a (tubulin, beta 2A class IIA)
- Tubb2b (tubulin, beta 2B class IIB)
- Tubb3 (tubulin, beta 3 class III)
- Tubb4a (tubulin, beta 4A class IVA)
- Tubb4b (tubulin, beta 4B class IVB)
- Tubb5 (tubulin, beta 5 class I)
- Tubb6 (tubulin, beta 6 class V)
- Tubd1 (tubulin, delta 1)
- Tube1 (tubulin, epsilon 1)
- Tubg1 (tubulin, gamma 1)
- Tubg2 (tubulin, gamma 2)
- Tubgcp2 (tubulin, gamma complex component 2)
- Tubgcp3 (tubulin, gamma complex component 3)
- Tubgcp4 (tubulin, gamma complex component 4)
- Tubgcp5 (tubulin, gamma complex component 5)
- Tubgcp6 (tubulin, gamma complex component 6)
- Wdhd1 (WD repeat and HMG-box DNA binding protein 1)

Genes annotated directly: involved in, IEA (12):
- Kif15 (kinesin family member 15)
- Kif18a (kinesin family member 18A)
- Mis12 (MIS12 kinetochore complex component)
- Ncapd2 (non-SMC condensin I complex, subunit D2)
- Nek2 (NIMA (never in mitosis gene a)-related expressed kinase 2)
- Snx18 (sorting nexin 18)
- Snx33 (sorting nexin 33)
- Snx9 (sorting nexin 9)
- Usp16 (ubiquitin specific peptidase 16)
- Wee1 (WEE 1 homolog 1 (S. pombe))
- Wee2 (WEE1 homolog 2 (S. pombe))
- Zw10 (zw10 kinetochore protein)

Genes annotated directly: involved in, ISS; IEA; ISO (14):
- Phf13 (PHD finger protein 13)
- Dis3l2 (DIS3 like 3'-5' exoribonuclease 2)
- Nrde2 (nrde-2 necessary for RNA interference, domain containing)
- Firrm (FIGNL1 interacting regulator of recombination and mitosis)
- Tbcd (tubulin-specific chaperone d)
- Recql5 (RecQ protein-like 5)
- Prdm5 (PR domain containing 5)
- Nudt15 (nudix hydrolase 15)
- Ppp1r12a (protein phosphatase 1, regulatory subunit 12A)
- Xrcc2 (X-ray repair complementing 2)
- Arpp19 (cAMP-regulated phosphoprotein 19)
- Jtb (jumping translocation breakpoint)
- Plk1 (polo like kinase 1)
- Kif18b (kinesin family member 18B)

Genes annotated directly: involved in, ISS; ISO (5):
Cenpc1, Ik, Abraxas2, Nek4, Setdb2

Shown not to apply (1):
- Ofd1 (OFD1, centriole and centriolar satellite protein): involved in, IMP PMID:20230748

Complexes and other annotated entities (1):
- Chromosomal passenger complex: involved in, NAS PMID:17956729

GO term: mitotic cell cycle
Progression through the phases of the mitotic cell cycle, the most common eukaryotic cell cycle, which canonically comprises four successive phases called G1, S, G2, and M and includes replication of the genome and the subsequent segregation of chromosomes into daughter cells. In some variant cell cycles nuclear replication or nuclear division may not be followed by cell division, or G1 and G2 phases may be absent.
Identifier: GO:0000278
Parent terms: is a cell cycle
Child terms with annotated genes: endomitotic cell cycle (2); cell cycle comprising mitosis without cytokinesis (2); mitotic cell cycle process (504)
